Organism: Homo sapiens
Source: ChEA3 tissue library, innate immunity
Content: genes co-expressed with the factor in samples of this tissue

Co-expressed genes (300):
FAM168A, MSL1, TMCC1, ZFP90, CBX1, RNF20, DHX40, ACBD5, ARHGAP35, PARP2, GSPT2, USP22, CASD1, MAGED2, GPRASP1, PAFAH1B1, SYT11, ANKRD50, ITSN1, FBXO11, KIFAP3, KDM3A, MBOAT2, LSM14B, CHD3,
DYNC1LI2, CCDC112, SEPTIN7, RABGAP1, KDM3B, HTATSF1, B3GALNT1, USP47, BTBD10, SERINC1, TCAF1, MYH10, NDFIP1, GPRASP2, NLGN4X, FNBP1L, QKI, ARMCX3, TP53BP1, DLG4, RUFY3, GFOD3P, KIF5C, PJA1, ZNF354C,
ZMYND11, BBS2, SEPTIN2, IK, DENND2A, CDC42BPA, MORF4L1, MAP9, TMOD2, STK36, BCL9, SMARCC2, KLC1, BTRC, PAX3, CASTOR3P, PJA2, MRFAP1, NSD3, KIF21A, INSIG2, FGF11, ABL1, PIP4K2B, SPAST,
SYT1, SCRN1, MAP1B, ZMYM2, ERC1, AP2B1, C22orf46P, IFT70A, NUDT3, NMNAT2, MRFAP1L1, TRIM9, EFCAB7, NAPB, ZNF181, SPTBN1, CTNND2, PNMA2, MYEF2, KIF3C, HMGN1, RP11-382A20.3, CBY1, ENO2, PEG3,
TMEM178B, TCEAL4, APP, KIF5A, ALKBH5, OGA, GOLGA2P10, VANGL2, CLIP3, MATR3, MAP2, YES1, DZIP1, CEP290, CDKN1B, PTPRD, ZNF606, PFN2, SLAIN1, MPP2, PCDHGB7, FEZ1, P4HA1, CLCN3, MAGEF1,
TTC3, TSPYL4, CDH2, FAM171A1, FKBP9, ADGRB3, SEMA6A, NAP1L2, STOX2, IGDCC4, TMEM132D, POU3F3, ZNF711, CASK, CFDP1, BEX3, MAP6, IDS, GRIA3, ENAH, DCLK1, KIAA1549L, TNIK, ANK2, NFE2L1,
GPM6B, NES, ZIC1, ADD1, CD24, TCEAL3, EXD2, RCN2, HSDL1, CCDC102B, TUBB2B, WASF3, ARHGEF25, SNAP91, CMTM4, SCAMP1, CRMP1, NRCAM, JPH4, CPLX2, RP3-403A15.5, NAP1L3, HLTF, TMEM132C, NINL,
PDZRN3, PRKAB2, SLC35F1, KIAA0408, GAB1, RUNX1T1, ABI2, SDK1, MAPK10, PPFIA2, PPP1R3C, ADAM23, GRIA1, B4GAT1, ABCB6, SALL2, ATAD1, PCDH7, MARK1, MPDZ, IRX2, GPRC5B, TMEFF1, NDN, KIF1A,
SGCB, DCTN1, CNN3, ZNF536, SMARCA1, SPIN1, LSM14A, LRRC7, KIF3A, SOX1, IFT54, KLHDC2, SHC3, RTN3, MID1, DCLK2, PCDHGB6, MORN4, SOX9, RAB6B, PGK1, RCOR2, SLC25A4, AGAP1, SLC1A2,
STAU2, TRPC1, KAZN, SOX11, ST8SIA2, TRIB2, PTPN11, PGAP1, WNK3, NPAS3, SV2A, BNIP3, PLXNA2, CEP250, SMC3, COL1A2, FAM171B, MAGI1, PAM, ZIC4, CRB2, CADPS, EXTL3, NRG3, MEGF10,
RBFOX2, RAB6A, GOLGA6L9, NYAP1, PCDHA6, PRICKLE2, PPP1CB, KIAA1549, TMTC4, LRP4, ZNF532, DLG5, DAB1, SCG2, RFX4, FIBIN, CASC3, ZNF404, NOS1AP, CHL1, ASXL3, DDAH1, GRIA4, CXADR, RNF182,
LCA5, EPB41L4B, ATRX, MAGI3, TMEM47, DACH1, NUDT11, PLCB1, LRRN1, PCNX4, TRIL, CPE, CRISPLD1, UNC13A, APBA1, GRIA2, MEIS3, AUTS2, ELMOD1, SLC8A3, NALF1, DPYSL4, FIGN, TCEAL7, ENOX1

Transcription factor: ZSCAN26 (zinc finger and SCAN domain containing 26)
